Organism: Homo sapiens
Source: ChEA3, GTEx co-expression library
Content: the 300 genes whose expression follows the factor's most closely across GTEx samples

Co-expressed genes (300):
NSD3, KIDINS220, ZDHHC17, FMR1, CHIC1, GPALPP1, RUFY2, ZNF260, ZBED8, ZNF37BP, CD47, KMT2A, ZNF248, ZNF785, TRMT10B, ZFP90, ZNF721, ZNF540, ZSCAN26, RNF170, EPM2AIP1, CARF, POGZ, KLHDC1, ZC3H12B,
DDHD2, CLASP2, PNISR, IGIP, BLTP1, C2CD5, MPHOSPH8, FAM66C, LUC7L3, ZNF529, AGK, MFSD8, ZNF182, ZNF418, SLC25A27, TIA1, ZC2HC1A, ZNF566, KRABD4, SPIN3, OSGEP, STX16, GPRASP1, MRPS31P5, DNAJB14,
TAS2R14, ZNF793, ZBTB41, DCAF17, CROCCP3, ZNF157, STX7, ZRANB2, ZNF780B, ZNF439, TRIM2, TOP2B, PTPRD, RBM4B, ING4, ZNF471, CEP44, MICU3, MINDY2, PSIP1, DMTF1, PWWP2A, ZNF528, ZNF493, HNRNPA1L2,
DNPEP, PSMA6, TSSC4, ZNF767P, NAPEPLD, ZNF605, ANGEL2, KCTD7, ZNF83, DDX17, ZNF585B, CIAPIN1, ZNF506, NKIRAS2, ZNF512, ZNF280D, STOX2, ZNF37A, PRPF39, ZNF169, CHD6, ARHGAP21, ZNF594, RALGAPA1, ZNF226,
KBTBD3, AKAP11, TRIM52, VAMP4, ST18, RUFY3, ATF2, PPP1R3E, DTX3, ALYREF, ZSCAN30, CPSF6, TBL3, ZNF781, LINC02449, BPTF, MRPS15, ZNF510, PCMTD2, ZNF334, HMGB1, MBLAC2, CREBZF, SALL2, ZNF445,
ZNF638, CPLANE1, NOC4L, EMC8, MTMR7, ORC4, MATR3, TNRC6A, DGKE, TTC3, AGO3, DFFB, ZNF568, SYT9, ZDHHC21, SPIN1, ZNF461, ZNF862, ZNF302, ZMYND11, DHRS7B, ZNF606, ARMCX4, WAC, EZH1,
SERINC1, ATG12, ZBTB4, USP48, GPR173, TTC14, TIMM50, MRNIP, OGA, DNM3, RBSN, FMNL2, SCRN1, WDR17, ATG101, ZNF497, ZNF519, ATG4C, POU6F1, TRPC1, PCNP, ARHGAP12, SLC35A4, CEP290, UPF3B,
ZNF708, ZNF470, TTLL7, LINC01772, FRS2, TARDBP, ZNF253, GNG5, IPO4, HNRNPDL, ZNF582-DT, LMBRD1, SENP7, UFD1, ZNF536, ORMDL2, RIC3, MRPL36, ZNF628, CTPS2, ZBED11, MTCL3, PPP4C, KRABD5, NALCN,
COA5, ZFP62, PER3, RRAGB, ADRM1, TOGARAM1, ZFP30, SANBR, ZBTB14, EFTUD2, LINC00665, ZFP82, DOP1A, SMARCC2, ZPR1, FASTKD4, ALG3, NTMT1, GALNT13, ETF1, ZNF30, MON2, ZNF626, NFKBIB, JUN-DT,
HECTD4, ZFYVE16, ALG1L9P, SCAI, BCLAF3, SMIM12, PSMD8, ZNF585A, OPLAH, ZFP28, NACAD, ZNF286A, UTP4, EMC3, DENND11, BICD1, CDKN1B, AURKAIP1, ZNF175, STK40, ZFP37, BDNF-AS, SEPTIN8, ZMYM6, ZNF549,
ZMAT1, ZNF738, PUM2, TBCK, CCDC82, SNAP29, ZNF251, RAD51-AS1, NFASC, ICA1L, HACE1, ZNF441, ZNF790-AS1, ZNF615, TSC1, TXNDC16, PRELID3A, GLRX2, NIPAL3, PSMD13, ZNF404, ING5, RNF144A, BHLHE41, FGF20,
ZNF397, ARB2A, GARNL3, IKZF5, RSRP1, ZNF133, DDX19B, JAKMIP3, GPRASP3, MAP3K7, TRAPPC2, LANCL1, TMEM106B, ZNF514, ZNF680, CEP97, KCTD6, JAKMIP2, ADAM22, TRAF3IP2-AS1, ATM, CASD1, MRM3, TMEM25, SUGT1P3

Transcription factor: ZFP14 (ZFP14 zinc finger protein)
